Kinase: ErbB2 (erb-b2 receptor tyrosine kinase 2)
Species: Homo sapiens
Database: KEA3, NetworKIN library
Content: substrates predicted by NetworKIN

Predicted substrates (123):
- ADAM17 (ADAM metallopeptidase domain 17)
- ADGRL3 (adhesion G protein-coupled receptor L3)
- ADRB2 (adrenoceptor beta 2)
- AR (androgen receptor)
- ARHGEF12 (Rho guanine nucleotide exchange factor 12)
- ARHGEF7 (Rho guanine nucleotide exchange factor 7)
- BCAR1 (BCAR1 scaffold protein, Cas family member)
- BCL2 (BCL2 apoptosis regulator)
- BCR (BCR activator of RhoGEF and GTPase)
- BIRC6 (baculoviral IAP repeat containing 6)
- BLM (BLM RecQ like helicase)
- BRCA2 (BRCA2 DNA repair associated)
- CAV1 (caveolin 1)
- CBL (Cbl proto-oncogene)
- CCNB1 (cyclin B1)
- CCND1 (cyclin D1)
- CD82 (CD82 molecule)
- CDC42 (cell division cycle 42)
- CDH1 (cadherin 1)
- CDKN1B (cyclin dependent kinase inhibitor 1B)
- COPS5 (COP9 signalosome subunit 5)
- CPNE3 (copine 3)
- CSK (C-terminal Src kinase)
- CTNNB1 (catenin beta 1)
- CTNND1 (catenin delta 1)
- CTTN (cortactin)
- CYP19A1 (cytochrome P450 family 19 subfamily A member 1)
- EGF (epidermal growth factor)
- EGFR (epidermal growth factor receptor)
- EIF3A (eukaryotic translation initiation factor 3 subunit A)
- EMSY (EMSY transcriptional repressor, BRCA2 interacting)
- EPHB1 (EPH receptor B1)
- ERBB2 (erb-b2 receptor tyrosine kinase 2)
- ERBB3 (erb-b2 receptor tyrosine kinase 3)
- ERBB4 (erb-b2 receptor tyrosine kinase 4)
- ERRFI1 (ERBB receptor feedback inhibitor 1)
- ESR1 (estrogen receptor 1)
- ESR2 (estrogen receptor 2)
- FASN (fatty acid synthase)
- FHIT (fragile histidine triad diadenosine triphosphatase)
- GAB2 (GRB2 associated binding protein 2)
- GHR (growth hormone receptor)
- GRB10 (growth factor receptor bound protein 10)
- GRB14 (growth factor receptor bound protein 14)
- GRB2 (growth factor receptor bound protein 2)
- HEATR6 (HEAT repeat containing 6)
- HSP90AA1 (heat shock protein 90 alpha family class A member 1)
- HSP90B1 (heat shock protein 90 beta family member 1)
- HSPB1 (heat shock protein family B (small) member 1)
- IL6ST (interleukin 6 cytokine family signal transducer)
- ITGB4 (integrin subunit beta 4)
- JAK1 (Janus kinase 1)
- JAK2 (Janus kinase 2)
- JUN (Jun proto-oncogene, AP-1 transcription factor subunit)
- JUP (junction plakoglobin)
- KRIT1 (KRIT1 ankyrin repeat containing)
- KRT14 (keratin 14)
- KRT19 (keratin 19)
- KRT20 (keratin 20)
- KRT5 (keratin 5)
- KRT7 (keratin 7)
- KRT8 (keratin 8)
- LRIG1 (leucine rich repeats and immunoglobulin like domains 1)
- MAP2K1 (mitogen-activated protein kinase kinase 1)
- MAPK1 (mitogen-activated protein kinase 1)
- MAPK3 (mitogen-activated protein kinase 3)
- MAX (MYC associated transcriptional regulator X)
- MEMO1 (mediator of cell motility 1)
- MGAT5 (alpha-1,6-mannosylglycoprotein 6-beta-N-acetylglucosaminyltransferase)
- MTOR (mechanistic target of rapamycin kinase)
- NCOA3 (nuclear receptor coactivator 3)
- NF1 (neurofibromin 1)
- NFKBIA (NFKB inhibitor alpha)
- NUCLEOLIN (nucleolin multifunctional protein)
- OSMR (oncostatin M receptor)
- PCNA (proliferating cell nuclear antigen)
- PDCD4 (programmed cell death 4)
- PDGFD (platelet derived growth factor D)
- PDGFRB (platelet derived growth factor receptor beta)
- PGK1 (phosphoglycerate kinase 1)
- PIK3C2A (phosphatidylinositol-4-phosphate 3-kinase catalytic subunit type 2 alpha)
- PIK3C2B (phosphatidylinositol-4-phosphate 3-kinase catalytic subunit type 2 beta)
- PIK3CA (phosphatidylinositol-4,5-bisphosphate 3-kinase catalytic subunit alpha)
- PIK3CB (phosphatidylinositol-4,5-bisphosphate 3-kinase catalytic subunit beta)
- PIK3CD (phosphatidylinositol-4,5-bisphosphate 3-kinase catalytic subunit delta)
- PIK3CG (phosphatidylinositol-4,5-bisphosphate 3-kinase catalytic subunit gamma)
- PIK3R1 (phosphoinositide-3-kinase regulatory subunit 1)
- PIK3R2 (phosphoinositide-3-kinase regulatory subunit 2)
- PIK3R3 (phosphoinositide-3-kinase regulatory subunit 3)
- PIN1 (peptidylprolyl cis/trans isomerase, NIMA-interacting 1)
- PIP (prolactin induced protein)
- PKP4 (plakophilin 4)
- PLCG2 (phospholipase C gamma 2)
- PPM1D (protein phosphatase, Mg2+/Mn2+ dependent 1D)
- PPP3R1 (protein phosphatase 3 regulatory subunit B, alpha)
- PTEN (phosphatase and tensin homolog)
- PTGS2 (prostaglandin-endoperoxide synthase 2)
- PTK2B (protein tyrosine kinase 2 beta)
- PTK6 (protein tyrosine kinase 6)
- PTPN1 (protein tyrosine phosphatase non-receptor type 1)
- PTPN18 (protein tyrosine phosphatase non-receptor type 18)
- PXN (paxillin)
- RAC2 (Rac family small GTPase 2)
- RB1 (RB transcriptional corepressor 1)
- RECK (reversion inducing cysteine rich protein with kazal motifs)
- RHOB (ras homolog family member B)
- RIPK1 (receptor interacting serine/threonine kinase 1)
- SDC1 (syndecan 1)
- SHC2 (SHC adaptor protein 2)
- SHC3 (SHC adaptor protein 3)
- SHC4 (SHC adaptor protein 4)
- SOS1 (SOS Ras/Rac guanine nucleotide exchange factor 1)
- SRC (SRC proto-oncogene, non-receptor tyrosine kinase)
- STAT3 (signal transducer and activator of transcription 3)
- STUB1 (STIP1 homology and U-box containing protein 1)
- SYP (synaptophysin)
- TNS1 (tensin 1)
- TNS3 (tensin 3)
- TNS4 (tensin 4)
- USP8 (ubiquitin specific peptidase 8)
- VIM (vimentin)
- WWOX (WW domain containing oxidoreductase)
- YBX1 (Y-box binding protein 1)
